GO term: ATP-dependent polynucleotide 5'-hydroxyl-kinase activity
Species: Xenopus laevis
Database: Gene Ontology annotations
Description: Catalysis of the reaction: ATP + 5'-dephosphopolynucleotide = ADP + 5'-phosphopolynucleotide. The polynucleotide may be DNA or RNA.
Identifier: GO:0051734
Parent terms: is a polynucleotide 5'-hydroxyl-kinase activity
Child terms with annotated genes: ATP-dependent polydeoxyribonucleotide 5'-hydroxyl-kinase activity (2); ATP-dependent polyribonucleotide 5'-hydroxyl-kinase activity (1)
Aspect: molecular function
Evidence codes: IEA electronic annotation

Genes annotated directly (2):
- pnkp.S (polynucleotide kinase 3'-phosphatase S homeolog): enables, IEA
- clp1.L (cleavage factor polyribonucleotide kinase subunit 1 L homeolog): enables, IEA
